swimming behavior
Rattus norvegicus, Gene Ontology annotations

The response to external or internal stimuli that results in the locomotory process of swimming. Swimming is the self-propelled movement of an organism through the water.

Identifier: GO:0036269
Synonyms: swimming behaviour
Parent terms: is a locomotory behavior
Aspect: biological process
Evidence codes: IEA electronic annotation; IEP expression pattern; IMP mutant phenotype; ISO sequence orthology

Genes annotated directly (12):
- Alk (ALK receptor tyrosine kinase): acts upstream of or within, ISO
- App (amyloid beta precursor protein): involved in, IEP PMID:33574912
- Bace1 (beta-secretase 1): involved in, IEP PMID:33574912
- Bax (BCL2 associated X, apoptosis regulator): involved in, IEP PMID:33574912
- Bcl2 (BCL2, apoptosis regulator): involved in, IEP PMID:33574912
- Bloc1s5 (biogenesis of lysosomal organelles complex 1 subunit 5): involved in, ISO
- Bloc1s6 (biogenesis of lysosomal organelles complex 1 subunit 6): involved in, IEA
- Casp3 (caspase 3): involved in, IEP PMID:33574912
- Ido1 (indoleamine 2,3-dioxygenase 1): acts upstream of or within, ISO
- Igf1 (insulin-like growth factor 1): involved in, IMP PMID:33574912
- Otop1 (otopetrin 1): involved in, IEA; ISO
- Slc30a4 (solute carrier family 30 member 4): involved in, ISO
